CD101 (Homo sapiens): relations recorded in MSigDB transcription factor motif sets

CD101 has its expression controlled by CBFA2T2; CBFA2T3; ETS2; NKX2-1; PGR; RUNX1; SPI1.